Compounds and their targets, Probes & Drugs
Organism: Homo sapiens

PD187135: SLC9A1 (biochemical pActivity 5.0)
PD186894: SLC9A1 (biochemical pActivity 6.42); SLC9A2 (biochemical pActivity 6.42); SLC9A3 (biochemical pActivity 6.42)
PD187124: SLC9A1 (biochemical pActivity 6.53)
PD186856: SLC9A1 (biochemical pActivity 6.57); SLC9A2 (biochemical pActivity 6.57); SLC9A3 (biochemical pActivity 6.57)
PD186857: SLC9A1 (biochemical pActivity 6.68); SLC9A2 (biochemical pActivity 6.68); SLC9A3 (biochemical pActivity 6.68)
PD186893: SLC9A1 (biochemical pActivity 6.75); SLC9A2 (biochemical pActivity 6.75); SLC9A3 (biochemical pActivity 6.75)
PD186956: SLC9A1 (biochemical pActivity 6.82); SLC9A2 (biochemical pActivity 6.82); SLC9A3 (biochemical pActivity 6.82)
PD186897: SLC9A1 (biochemical pActivity 6.85); SLC9A2 (biochemical pActivity 6.85); SLC9A3 (biochemical pActivity 6.85)
HOE-694: SLC9A1 (biochemical pActivity 6.89); SLC9A2 (biochemical pActivity 6.89); SLC9A3 (biochemical pActivity 6.89)
PD159808: SLC9A1 (biochemical pActivity 6.92)
CARIPORIDE: SLC9A1 (biochemical pActivity 7.58; cellular pActivity 7.58); SLC9A2 (biochemical pActivity 7.58; cellular pActivity 7.58); SLC9A3 (biochemical pActivity 7.58; cellular pActivity 7.58)
PD186959: SLC9A1 (cellular pActivity 5.22)
N-(5-Phenyl-furan-2-carbonyl)-guanidine: SLC9A1 (cellular pActivity 5.51)
PD187145: SLC9A1 (cellular pActivity 5.64)
PD187144: SLC9A1 (cellular pActivity 5.85)
PD186960: SLC9A1 (cellular pActivity 6.47)
KR-32568: SLC9A1 (cellular pActivity 6.64)
RIMEPORIDE: SLC9A1 (cellular pActivity 6.95)
d9A-2: SLC9A1 (degrader; cellular pActivity 6.0)
Homoserine Lactone: SLC9A1 (inhibitor)
S3226: SLC9A2 (biochemical pActivity 4.1; cellular pActivity 4.1); SLC9A1 (biochemical pActivity 5.44; cellular pActivity 5.44); SLC9A3 (biochemical pActivity 7.7; cellular pActivity 7.7)
PD128312: SLC9A3 (cellular pActivity 7.47)
ENIPORIDE: SLC9A3 (inhibitor; biochemical pActivity 4.0; cellular pActivity 4.0); SLC9A1 (biochemical pActivity 8.1; cellular pActivity 8.1); SLC9A2 (biochemical pActivity 8.1; cellular pActivity 8.1)
TENAPANOR: SLC9A3 (inhibitor; biochemical pActivity 7.0; cellular pActivity 8.25; drug target)
repunapanor: SLC9A3 (inhibitor; biochemical pActivity 8.62)
BMS-284640: SLC9A5 (biochemical pActivity 5.47; cellular pActivity 5.47); SLC9A2 (cellular pActivity 5.75); SLC9A1 (biochemical pActivity 8.05; cellular pActivity 8.02)
Estradiol 3-glucuronide (sodium): SLCO1A1 (cellular pActivity 5.01); ABCC4 (cellular pActivity 4.1)
LEUCOVORIN: SLCO1A3 (cellular pActivity 5.09); DHFR (modulator; cellular pActivity 5.62); SLC46A1 (binding agent, modulator)
LEVOMEFOLIC ACID: SLCO1A3 (cellular pActivity 5.92)
LRRK2 inhibitor 1: SLCO1B1 (biochemical pActivity 4.9); LRRK2 (biochemical pActivity 7.9; cellular pActivity 7.5)
GLUCOSAMINIC ACID: SLCO1B1 (cellular pActivity 4.93)
MEVINOLINIC ACID: SLCO1B1 (cellular pActivity 5.4); HMGCR (biochemical pActivity 8.14; cellular pActivity 7.54)
TENIVASTATIN: SLCO1B1 (cellular pActivity 5.44); CACNA1C (cellular pActivity 5.41); HMGCR (biochemical pActivity 8.52; cellular pActivity 7.92)
ANTHOTHECOL: SLCO1B1 (cellular pActivity 5.65); SLCO1B3 (cellular pActivity 5.52)
PD192409: SLCO1B1 (cellular pActivity 5.85); ALOX5AP (cellular pActivity 8.24)
Sarsagenin: SLCO1B1 (inhibitor; biochemical pActivity 6.89; cellular pActivity 6.75); SLCO1B3 (inhibitor; biochemical pActivity 7.1; cellular pActivity 7.04)
PD181222: SLCO1B3 (cellular pActivity 4.94); HSD11B1 (cellular pActivity 5.87); SLCO1B1 (cellular pActivity 4.95)
Theaflavin 3,3'-digallate: SLCO1B3 (cellular pActivity 5.41); SLCO1B1 (cellular pActivity 5.69)
UTILIN: SLCO1B3 (cellular pActivity 6.16); SLCO1B1 (cellular pActivity 6.3)
BUSSEIN: SLCO1B3 (cellular pActivity 6.22); SLCO1B1 (cellular pActivity 6.29)
